Organism: Homo sapiens
Source: SynGO

Annotated genes (18):
- RAB2A (RAB2A, member RAS oncogene family): PMID 20926670 (intacttissue, wb, msms, generic, antibody)
- RAB7A (RAB7A, member RAS oncogene family): PMID 20926670 (intacttissue, cultneuron, wffluo, wb, msms, generic, overexpression, antibody)
- RAB35 (RAB35, member RAS oncogene family): PMID 20926670 (intacttissue, wb, msms, generic, antibody)
- RAB10 (RAB10, member RAS oncogene family): PMID 20926670 (intacttissue, cultneuron, wffluo, wb, msms, generic, overexpression, antibody)
- DNAJC5 (DnaJ heat shock protein family (Hsp40) member C5): PMID 7535880 (intacttissue, wb, generic, antibody); PMID 11580898 (intacttissue, wb, generic, antibody)
- RAB5C (RAB5C, member RAS oncogene family): PMID 20926670 (intacttissue, msms, generic, none)
- RAB5A (RAB5A, member RAS oncogene family): PMID 20926670 (intacttissue, cultneuron, wffluo, wb, msms, generic, overexpression, antibody)
- RAB4A (RAB4A, member RAS oncogene family): PMID 20926670 (intacttissue, wb, generic, antibody)
- RAB14 (RAB14, member RAS oncogene family): PMID 20926670 (intacttissue, cultneuron, wffluo, wb, msms, generic, overexpression, antibody)
- RAB11B (RAB11B, member RAS oncogene family): PMID 20926670 (intacttissue, cultneuron, wffluo, wb, msms, generic, antibody)
- RAB27B (RAB27B, member RAS oncogene family): PMID 20926670 (intacttissue, cultneuron, confocal, wb, msms, generic, antibody)
- RAB3B (RAB3B, member RAS oncogene family): PMID 17110340 (intacttissue, wb, msms, generic, antibody); PMID 20007772 (intacttissue, em, overexpression)
- RAB4B (RAB4B, member RAS oncogene family): PMID 20926670 (intacttissue, cultneuron, wffluo, wb, msms, generic, overexpression, antibody)
- RAB3A (RAB3A, member RAS oncogene family): PMID 12167638 (cellfree, wb, generic, antibody); PMID 17110340 (intacttissue, wb, msms, generic, antibody)
- RAB26 (RAB26, member RAS oncogene family): PMID 25643395 (cultneuron, em, confocal, wffluo, wb, generic, overexpression, antibody)
- CPLX3 (complexin 3): PMID 15911881 (intacttissue, cultneuron, nonneuron, cellfree, confocal, wb, generic, ip, knockout, overexpression, antibody)
- RAB3C (RAB3C, member RAS oncogene family): PMID 8157621 (intacttissue, wb, generic, antibody)
- RAB5B (RAB5B, member RAS oncogene family): PMID 20926670 (intacttissue, msms, generic, none)

Synaptic term: anchored component of synaptic vesicle membrane
GO term: GO:0098993
